Set: regulation of neuroblast proliferation
Species: Homo sapiens
Database: Harmonizome dataset GO Biological Process Annotations 2025
Description: Any process that modulates the frequency, rate or extent of neuroblast proliferation. (Gene Ontology, GO_1902692)
Link: http://amigo.geneontology.org/amigo/term/GO:1902692
Set type: biological process
Association: gene-biological process associations from curated gene annotations
Measurement: association by literature curation

Genes (16):
CTNNB1 CX3CL1 CX3CR1 DCT DISC1 DRD2 FZD9 KDM1A LRRK2 NF1 PTN SIX3 SMARCD3 TAFA1 VEGFA ZNF335
